Gene set: nedd4l
Organism: Homo sapiens
Source: Harmonizome dataset GeneRIF Biological Term Annotations
Set type: biological term
Association: gene-biological term associations from literature-supported statements describing functions of genes
Measurement: association by literature curation
neural precursor cell expressed, developmentally down-regulated 4-like, E3 ubiquitin protein ligase. This gene encodes a member of the Nedd4 family of HECT domain E3 ubiquitin ligases. HECT domain E3 ubiquitin ligases transfer ubiquitin from E2 ubiquitin-conjugating enzymes to protein substrates, thus targeting specific proteins for lysosomal degradation. The encoded protein mediates the ubiquitination of multiple target substrates and plays a critical role in epithelial sodium transport by regulating the cell surface expression of the epithelial sodium channel, ENaC. Single nucleotide polymorphisms in this gene may be associated with essential hypertension. Alternatively spliced transcript variants encoding multiple isoforms have been observed for this gene. [provided by RefSeq, Mar 2012] (NCBI Entrez Gene Database, 23327)

Genes (10):
DVL2, MMP1, MMP13, NDRG1, NEDD4L, NPC2, SMAD2, SMAD3, SMAD7, UBE2D2
